Organism: Homo sapiens
Source: Harmonizome dataset GO Biological Process Annotations 2015
Set type: biological process

Genes (30):
- NFKBIE (NFKB inhibitor epsilon)
- SERINC1 (serine incorporator 1)
- SERINC2 (serine incorporator 2)
- SERINC3 (serine incorporator 3)
- SERINC5 (serine incorporator 5)
- SLC1A1 (solute carrier family 1 member 1)
- SLC1A4 (solute carrier family 1 member 4)
- SLC1A5 (solute carrier family 1 member 5)
- SLC32A1 (solute carrier family 32 member 1)
- SLC36A1 (solute carrier family 36 member 1)
- SLC36A2 (solute carrier family 36 member 2)
- SLC36A3 (solute carrier family 36 member 3)
- SLC36A4 (solute carrier family 36 member 4)
- SLC38A1 (solute carrier family 38 member 1)
- SLC38A3 (solute carrier family 38 member 3)
- SLC38A5 (solute carrier family 38 member 5)
- SLC38A7 (solute carrier family 38 member 7)
- SLC3A2 (solute carrier family 3 member 2)
- SLC43A1 (solute carrier family 43 member 1)
- SLC6A15 (solute carrier family 6 member 15)
- SLC6A17 (solute carrier family 6 member 17)
- SLC6A19 (solute carrier family 6 member 19)
- SLC6A20 (solute carrier family 6 member 20)
- SLC6A5 (solute carrier family 6 member 5)
- SLC6A7 (solute carrier family 6 member 7)
- SLC6A9 (solute carrier family 6 member 9)
- SLC7A10 (solute carrier family 7 member 10)
- SLC7A5 (solute carrier family 7 member 5)
- SLC7A8 (solute carrier family 7 member 8)
- SLC7A9 (solute carrier family 7 member 9)

Gene set: neutral amino acid transport
The directed movement of neutral amino acids, amino acids with no net charge, into, out of or within a cell, or between cells, by means of some agent such as a transporter or pore. (Gene Ontology, GO_0015804)
Link: http://amigo.geneontology.org/amigo/term/GO:0015804
